Organism: Danio rerio
Source: FishEnrichr library GO Biological Process 2018
Set type: genes annotated to a Gene Ontology biological process

Genes (9):
msh2, recql5, cdkn1a, mdm2, xrcc6, tp53, xrcc5, blm, brca2

Set: response to X-ray (GO:0010165)
